Organism: Danio rerio
Source: Alliance of Genome Resources curated wild-type expression
Aspect: zebrafish anatomy

Genes expressed here (7):
- en2a (engrailed homeobox 2a): (Pharyngula:Prim-5, RNA in situ) PMID:29242584; (Segmentation:26+ somites, RNA in situ) PMID:22223680
- wnt3 (wingless-type MMTV integration site family, member 3): (Segmentation:14-19 somites, RNA in situ) PMID:19452545
- wnt3a (wingless-type MMTV integration site family, member 3A): (Segmentation:14-19 somites, RNA in situ) PMID:19452545
- atoh1c (atonal bHLH transcription factor 1c): (Segmentation:26+ somites, RNA in situ) PMID:29548943
- s1pr2 (sphingosine-1-phosphate receptor 2): (Segmentation:20-25 somites, RNA in situ) PMID:25555130; (Segmentation:14-19 somites, RNA in situ) PMID:25555130
- fgfr1a (fibroblast growth factor receptor 1a): (Pharyngula:Prim-5, RNA in situ) PMID:19733072
- znf703 (zinc finger protein 703): (Segmentation:14-19 somites, RNA in situ) PMID:26327644

Structure: midbrain hindbrain boundary neural tube
Portion of neural tube that gives rise to the midbrain hindbrain boundary.
Identifier: ZFA:0007047
Synonyms: midbrain-hindbrain boundary neural tube
Parent terms: is a anatomical entity; is a anatomical line; part of neural tube
